GOCC_GROWTH_FACTOR_COMPLEX
Homo sapiens, MSigDB 2026.2.Hs, GO cellular component

growth factor complex

Exact source: GO:0036454

Members (10):
- IGFBP5 (insulin like growth factor binding protein 5)
- PDGFA (platelet derived growth factor subunit A)
- IGFBP6 (insulin like growth factor binding protein 6)
- IGFALS (insulin like growth factor binding protein acid labile subunit)
- VEGFB (vascular endothelial growth factor B)
- IGFBP3 (insulin like growth factor binding protein 3)
- VEGFA (vascular endothelial growth factor A)
- PDGFB (platelet derived growth factor subunit B)
- VEGFC (vascular endothelial growth factor C)
- IGF1 (insulin like growth factor 1)
